# 15-oxoprostaglandin 13-reductase [NAD(P)+] activity

Organism: Xenopus tropicalis
Source: Gene Ontology annotations
Aspect: molecular function
Evidence codes: IBA biological aspect of ancestor; IEA electronic annotation

Catalysis of the reaction: 13,14-dihydro-15-oxo-prostaglandin E2 + NAD(P)+ = 15-oxoprostaglandin E2 + H+ + NAD(P)H.

Genes annotated directly (2):
- LOC100485344: enables, IBA
- ptgr1.4 (prostaglandin reductase 1, gene 4): enables, IEA

Genes annotated directly: enables, IEA; IBA (5):
- ptgr2 (prostaglandin reductase 2)
- ptgr1.3 (prostaglandin reductase 1, gene 3)
- ptgr1 (prostaglandin reductase 1, gene 1)
- ptgr3 (prostaglandin reductase 3)
- ptgr1.2 (prostaglandin reductase 1, gene 2)

Identifier: GO:0047522
Synonyms: (5Z)-(15S)-11alpha-hydroxy-9,15-dioxoprostanoate:NAD(P)+ delta13-oxidoreductase activity; 15-oxo-Delta(13)-prostaglandin reductase activity; 15-oxoprostaglandin 13-oxidase [NAD(P)+] activity; 15-oxoprostaglandin 13-oxidase activity
Parent terms: is a oxidoreductase activity, acting on the CH-CH group of donors, NAD or NADP as acceptor
